# HDAC5 (histone deacetylase 5)

Organism: Homo sapiens
Source: TFLink, small- and large-scale evidence

Targets (8):
FGF2, SLC2A1, MEF2A, SLIT2, YY1, WT1, SLC2A4, IGF2
